Organism: Homo sapiens
Source: ChEA3 tissue library, urinary
Content: genes co-expressed with the factor in samples of this tissue

Co-expressed genes (300):
LPAR4, SINHCAFP3, RPS7P12, CTC-535M15.1, ZNF680P1, AC019129.1, AC136352.2, RP11-566F5.2, RP11-436P7.2, KB-67B5.12, RP11-124D9.1, QRSL1P2, PRPF38AP2, RP11-507K13.4, RP1-212G6.4, SLC25A38P1, FGFR3P6, OR7E163P, WBP1LP8, RP11-15H20.2, POTEA, TMEM14DP, RP11-170L3.5, CH507-210P18.3, PRRG3,
FANCD2P2, BICD1P1, RP11-15P13.1, YME1L1P1, RPSAP65, TERF1P5, CTC-463N11.1, SLC25A5P3, RPL7P21, RP11-113I24.1, RPL27AP8, RP11-160C18.5, KRT18P65, RPL37AP1, RPL7AP71, CTC-308K20.3, CTD-2290P7.1, RP11-757H14.2, PIP5K1P2, EIF3LP1, RP11-157D18.2, ZPR1, RP11-478B9.3, OSTCP2, ZNF302,
CTC-303L1.1, RP11-300D11.3, CHCHD2P9, XRCC6P3, TWF1P1, SRP68P2, AC002519.6, PRPS1L1, PCMTD1P2, HNRNPA1P32, RPL5P20, ACTL7A, RPS2P35, H3P44, RP11-317N8.4, RP11-420K14.1, RPL9P28, RP11-175E9.2, ZNF519P3, RP11-182N22.7, RPL7P24, HNRNPABP1, THAP12P8, RP11-351I21.7, AC073055.2,
UBE3AP2, RP11-332G1.1, RP11-249L21.4, CTD-2319I12.3, VDAC1P1, RPL21P110, FAM231B, CTD-2272G21.2, E2F6P3, SALL1P1, RP11-613H2.2, RPS3AP30, RPS15AP36, RP13-228J13.6, HSPA8P4, SLC35G3, RPL12P4, PAICSP5, RBMXP2, RBM17P4, GS1-259H13.7, RP11-565J7.1, WIZP1, CTBP2P4, SPCS2P3,
ZNF734P, RP5-874C20.7, RP11-540B6.2, VTI1BP2, AC010878.3, RPL5P9, KCNJ2, HNRNPA1P45, BMPR1AP2, HSPA8P11, IPO7P1, HNRNPA1P65, ARL5AP4, AC092664.1, HNRNPLP1, CTC-559E9.12, RPL3P12, RPS4XP8, PAICSP4, RP11-419L20.2, HNRNPKP2, MKI67P1, NPM1P27, GMFB, LL0XNC01-221F2.2,
RP11-25H11.1, CCNJP1, NUTM2HP, RP11-374M1.9, PLEKHA3, KRT18P38, RP11-561O4.1, RP11-535M15.2, RP11-536C10.12, RBBP4P5, KHSRPP1, FGF23, BP-2171C21.4, AC078899.1, RP11-293B20.2, NOP56, RP11-395C3.1, RHOQP2, PCDHA14, KCTD9P1, CAMK2B, REXO1L8P, KCNJ3, HSPA8P5, RPS4XP1,
GXYLT1, LCMT2, KRT8P7, CYP51A1P2, SENP2, RP11-38O23.4, RPL15P3, KNOP1P4, NEUROD2, FLVCR1, UBBP2, HNRNPA1P27, RP11-69M1.3, RP11-144L1.8, PDGFA, DGKZP1, CTB-88F18.2, RP11-876N24.1, NABP1, USP50, DCAF13P3, FAR2P3, CTAGE9, Z97634.3, SMAD5,
RPS2P4, RP11-428G5.7, EEF1A1P19, PPM1AP1, SMIM13, HSPA8P9, LDHAL6FP, GLULP3, EEF1A1P14, RP11-397J20.1, RP11-23E10.4, RP11-378G13.2, RP11-244F12.1, PRR25, ACTBP9, RP11-3D23.1, CTC-455F18.3, SMIM17, FTLP3, WNT3, SMCO2, CTC-484M2.1, RP11-536P16.5, RP11-100N21.1, PCDHGA10,
POM121L14P, RP11-175P19.2, HNRNPA3P11, NCALD, HAUS6P3, C11orf91, GPR85, CTD-2501B8.1, CT55, CTB-78O21.1, PURB, PSAT1P1, RP11-178L8.4, STRADBP1, ZNF726, SETP14, HNRNPKP3, ATP5F1A, ZNF724, ZFP82, PSMC1P11, LAGE3P1, RPL31P2, GABBR2, RP3-468K18.5,
STAG2, TAF1D, RPL6P27, FOXE3, GDF5-AS1, HNRNPA1P12, PDZD8, RP11-384B12.3, HSP90AA2P, RP11-49C9.2, RP11-616L12.4, SETP3, YES1P1, TNFSF13B, SSTR3, RPL7AP10, AC015688.3, RPL3P8, TPM3P1, RP1-228P16.7, ZNF414, TAF3, ZNF614, GRM3, HRK,
ZNF560, RP11-566K11.2, RPSAP48, RP3-339A18.3, RPS6KA6, ZNF850, RP11-613M10.9, CEP170P1, AL022397.1, SYT14, CTD-2576F9.1, EEF1A1P9, RP11-1029M24.1, PPP4R3A, RPL21, CD47, RPL4P2, CTD-2012J19.1, RP11-329A14.1, PTGDR2, LRRC69, KCNA6, SLC30A10, RP11-50D9.1, AHDC1,
SOCS4, PHF20, RSF1, PARD6B, NEUROD1, PDCD7, EIF4A1P1, BCDIN3D, NBPF20, RTF1, DCP2, USP46, ATAD3C, BTBD7, RP11-154D6.2, KLLN, PGBD3, ZNF99, NPM1P40, RP11-296E7.1, AC093698.1, LPGAT1, CWC25, AL513523.1, AL513523.2

Transcription factor: MAFF (MAF bZIP transcription factor F)
